NIPBL (NIPBL cohesin loading factor) (part 3 of 4)
Homo sapiens, TFLink, small- and large-scale evidence

Targets, continued:
PIWIL2, SRRM3, AHCYL1, TDRD3, ATP5MK, CHMP4C, RGS12, AHNAK2, IGHM, C11orf91, SUB1, EDAR, SLC16A4, CITED1, IFT38, FMO4, GYG2, RPS3A, ZNF69, NBPF1, ZNF782, GXYLT1, KDM6B, RTF1, SRSF5,
C8orf58, ZDHHC17, ESCO2, ZNF705EP, C1orf74, FAU, DHDH, AP5Z1, CBLC, FIS1, ADAM15, ENOX2, TMEM91, SIM1, RUNX3, NDUFAF4, EMSY, SRP72, DPH5, GRAMD1C, EHHADH, TBX18, GPR132, ELOVL5, PDK2,
HYPK, VPS4B, DYNLT2, ACSS1, MYH15, CDC40, TIGD4, ZNF689, NKX6-1, ALPK1, TMEM242, LYST, H2AJ, STARD10, DEPDC7, TAB1, F13A1, GNL1, TMEM82, ZSWIM6, CCDC184, MACROD1, MIS18BP1, TMEM208, TLE3,
CNOT11, EFHC1, IKZF2, SPG7, INTS6, POLR3E, ZNF500, INTS4, ZNF222, HACD2, ZFYVE21, GGA2, SOCS4, ARHGAP42, TMEM260, ZNF74, ADGRG7, NFYB, NCOA7, SLC12A6, IFT46, PEBP4, HEMGN, SIRT2, ABAT,
SOCS2, C2CD4C, ARMC5, CTC1, SCD5, STUB1, SLC19A3, SP3, TP73, MAPKAPK3, FAM110A, ANKMY2, ITPRIP, UBE2V2, DCAF1, C16orf54, PROSER1, SULT1A2, ST20, MACIR, SLC26A2, POLG, TMEM150A, SEPTIN8, FAAP100,
PCDHGB2, PACC1, RAC2, PDE9A, SLC35F3, TSC22D4, TUT4, ZDHHC21, GUF1, OMA1, BBS9, NPEPPS, RAC3, UROD, VPS25, MDH1, INCENP, TPD52L2, RPL13, CRYGS, CAST, CCDC47, RIIAD1, C9orf85, TAF6L,
NTF4, ARHGEF5, RAVER2, ATP6AP1L, DCLK3, GSAP, RSRC2, SH3GLB2, HDAC1, TECPR2, PLXNA3, IFT81, ZC3H13, DYNC2H1, RAB11FIP3, FUNDC2, FAXC, CEP126, FHIT, SPG11, ACVR2A, IRS1, CLDN14, RHPN1, DBR1,
GALM, CDKN2A, HLA-DOA, SMURF1, METTL17, CIB2, DYNC2I1, NABP1, ASB1, TRAV13-1, LMAN2, PAFAH1B3, EDEM1, EEF1G, ZNF445, SLC4A11, CDX2, CHMP1A, FBXL14, CHRAC1, SLC25A35, TFF3, TRAPPC13, UQCRH, ESF1,
IRF4, MAVS, RPUSD1, PI4KA, ANO10, LNPK, TSPAN4, KCNB1, BMPR1A, MTCL3, MDN1, COG8, FAM222B, MARK3, CORO2B, CHKA, MSI2, STMND1, TREX2, NCAPH2, FNBP4, DMRTA1, HLA-C, SCGB3A2, MUC7,
ADAM18, MMP15, DIP2C, BRAF, OGT, MAP1LC3A, RPL37A, LRRC40, FANCD2, TNFRSF10B, GAR1, FAM53A, RBM33, SYNPO2, ZBTB35, XPO6, NAA40, CTDSPL2, TMEM87B, LNP1, GPATCH4, OSTF1, SLC25A6, MAP3K12, AKR1B1,
NTRK1, IPPK, UBXN7, UBXN4, PIK3C3, GPHN, CD3E, GPRC5C, CARF, M6PR, OR5P2, HMBOX1, C11orf52, TRIM7, VPS72, PLEKHO1, VSNL1, TKFC, CALM3, IGKV1D-43, ZC3H11D, FH, ELP3, ZNF425, KLHL32,
FBXL17, PTGES2, CXCR3, HIF3A, ZNF862, RAB30, RPL36, CASC3, C9orf40, LOXL3, ARL2-SNX15, PRDM10, UNC5B, SLC12A1, INKA2, MTM1, SLC2A12, WDFY2, ATXN2, TBCE, AK2, SPIN2B, FRS3, AANAT, SWAP70,
AHNAK, TIMM8A, PTGES3L, PCDHAC1, DECR1, UBN1, HMGN2, ATG4B, MALT1, DENND4A, GPR19, C22orf46P, CEACAM8, PARVG, GAN, TCF3, ITPKC, IFNA5, TRIM62, XRCC2, UPF2, NANOS3, SLTM, DUSP6, PHYKPL,
RBBP8, PRDM16, DENND5B, ABR, GALNS, RHOBTB3, SERPINH1, PVRIG, MOB3C, ZNF507, ZKSCAN5, MTAP, TFEB, TSR1, ZMPSTE24, TMEM128, IFT74, TLR1, MREG, C1QBP, METTL4, TIMM17A, DENND2B, SEMA3B, TAF3,
PSMD9, ZNF875, SSX2IP, UPF1, IGHMBP2, ZIK1, PXK, MIMS1, B4GALNT1, RRAGB, HSD11B1, DLG3, NFKB1, EMC10, CCDC122, ENTPD1, MICAL1, ZNF304, IFT57, BCL10, RAB34, ZNF16, APMAP, PANK1, QKI,
PDGFC, LETM1, SDR42E1, ZNF565, NDUFB4, ABITRAM, FBP1, ZNF251, FEN1, FAM114A1, MYO6, ORAI2, SPMIP4, APEX1, UBE2G2, HDIP1, LRRD1, LEMD3, IL12RB1, FIGNL2, SKIC2, THUMPD2, STEAP1, TSR2, TM2D1,
COMMD3-BMI1, CCL24, LINC02693, TMEM40, DEPDC1B, RFX7, UFC1, FAM151A, MRPL13, TLE5, MTRF1, C3, P2RY2, HDAC10, ZNF462, RBM20, E2F7, RCN2, UNC50, MMAA, P2RY6, SCN4B, NUP210L, ZNF566, PSMD14,
CIAO2B, CCM2, BACH1, POLR2L, HECW1, IGSF9B, NAGK, LYNX1, EXOSC5, YWHAE, PCDHGC3, KLHL25, PTGER1, NDUFS1, KLHDC2, NKAIN4, XKR9, C1D, B3GNT7, TMEM92, GPX8, CYRIB, AOAH, SCLT1, PPP1R12C,
MPZ, GRID1, LDHC, POLR2A, GTF2A1, FARSB, INTS3, SIRT5, DNAJC9, CKAP4, EFCAB8, NCDN, KMT5A, CENATAC, DEDD, LRRC14, TRIP12, HAUS4, EFHD2, ALDH7A1, DLGAP4, SMNDC1, DCST2, INO80B, CHD6,
TTC14, LAMC1, KMT2E, COX17, SAMTOR, PRICKLE3, PPIL4, SETD4, ZNF611, TXNDC17, CSNK1A1, HBG2, SPICE1, CTF1, TPPP, NAA35, TOR3A, SH3BP5L, POLH, MEIOC, PRKCSH, SMAD3, TOR1A, MVB12A, DGCR6L,
ERO1A, CCHCR1, PTMA, PLAGL1, N4BP1, AMN, METTL9, TASOR, CD69, RGS19, FAM76B, OAT, RAB1A, RPL6, CALM2, SNRNP200, RNF113A, MEF2A, ERMN, IL1B, MBNL1, ULBP1, CRLF1, HSPG2, SLC48A1,
TNFRSF11A, NUDT5, ITGA5, RNF114, KIFC3, BABAM1, DHRS3, ACAA1, CT62, NDEL1, PGBD4, ATP6V1G2, CDCA7, DNAI7, TGFBR3, SNTA1, CREM, UQCC1, ZNF649, HNRNPM, FPGT, GMPPB, MAP3K2, CPVL, OFD1,
DRAM1, GABRQ, RELA, OTUD6B, AGPAT2, RBM41, SPEN, RWDD2A, ZP1, FAM13C, COPG2, SATB2, VEGFA, CREB5, TOM1, TCEAL9, CD6, ZNF75D, CNTNAP2, PPFIBP1, CAPZA2, FAM78B, P3H4, PSEN2, HDAC9,
TTC12, MAST1, EVI5, TDP1, PRPSAP2, SYNGR3, TRAJ3, ABCB10, WDR36, CLN3, PIMREG, ZNF174, PNLDC1, ANAPC13, ATG13, RASSF7, COMTD1, ACOT11, COA4, LENG8, EDRF1, ZNF568, COMMD8, TP53TG5, SLC16A5,
RPS28, UTP25, NIPAL3, ZNF562, ENGASE, CAND1, LRRC8C, ZBTB18, CDC37L1, EXOC7, CCDC3, ZFTA, POLR2G, SNRPG, ITPRIPL1, CCDC169, BAMBI, HAUS3, URB2, CCL3L1, SART3, TXNDC5, SERPINB13, KGD4, H1-3,
ACE, GAPT, SNRNP70, RBBP8NL, EIF4B, MARVELD2, ATG10, CTTNBP2NL, ZMAT5, LYPD5, REXO2, RECQL5, NABP2, GSE1, MYBPC2, GALNT14, ZSCAN26, OCC1, SH2B2, DDX54, CDKN3, MED12, TTC16, BEND6, CCDC124,
WT1, CHRNA5, XPA, PTK7, ATP8B2, ABRAXAS2, ZNF569, ABTB3, ZNF852, MED26, FOXD2, ESRP1, BMF, FCRLB, MIDEAS, OAS1, MMS19, EI24, KDM4C, RNF123, TFF1, NTAQ1, NPM2, MYLK, GLIS2,
HDDC2, CARS1, TMED10, DIP2A, KIAA1143, FANCM, EXOC3, MEGF11, ARVCF, DMKN, ACHE, TAF6, FLACC1, NOL4L, ZNF440, CD38, IFNA1, CEP57, HERC1, ZC3H7A, CHRNB4, TNFSF4, FOXA3, ATP2B1, ERV3-1,
RIGI, AIFM3, CDK2AP2, TRAPPC12, DDX39B, NXPE3, PDGFRA, SKIC3, EIF4E1B, RPN1, ANKRD39, MICU2, AOX1, DMPK, RBM45, EIF2S3, AKTIP, SOCS3, CPSF7, AURKB, C19orf33, MAPKBP1, SCO1, TTYH3, KLHL9,
PLXNA2, TMED8, NUS1, FLNB, RPS6KL1, HS3ST1, SYT3, CYTH1, TATDN2, DCUN1D1, UBXN8, SLC24A1, SPECC1, SLX4, DHRS11, MFSD8, TRIM37, ARPC3, PAG1, TEDC1, GRK3, NADK2, TRAV40, MTMR2, PSMB1,
QTGAL, FGD6, PPP2CA, ATP6V0A2, LZTR1, THAP5, TRAJ47, LRIG3, DNASE1, SPAG17, SHOC2, VPS13C, ACP1, DZIP3, LTK, KLHL13, TNFRSF17, NFKBIL1, HMGCL, PIAS4, TAF9, RFX3, RPS15, ZFP36L2, CTDSP1,
TRAJ41, RPS4X, ABLIM2, ERGIC2, RAD17, SLC16A6, SEPTIN2, MMAB, NAPEPLD, ZZZ3, RAB40B, ANXA2R, C17orf75, ATL2, MTHFR, GAMT, WDPCP, NAP1L4, MSRB2, VPS33A, DTL, RFXAP, GLMN, SMIM13, NDUFAF8,
ADH5, RABGAP1, NCBP2L, RAD51AP1, ZNF607, BAX, ZNF749, SLC71A2, CLPP, S100A2, CCDC28A-AS1, PLEKHH2, TMED1, NMI, KDELR3, ZFP64, GPATCH2, ZNF747, BMAL2, PPM1G, ARID5B, GPT2, HNF1B, C1R, RAB23,
LDLRAD3, ZKSCAN2, SDF2, TUBGCP6, SMAP1, IL17RA, NUMB, CYC1, FAM174A, APRT, NFKBIE, FAT2, C18orf32, TMEM198, NSMCE3, TSLIG3B, AGBL3, NEUROG1, UFL1, SPIRE2, LMAN1L, ZFYVE19, YTHDF1, RALGPS2, CRABP2,
ZDHHC9, MORC3, DMC1, MXI1, LUC7L2, PRMT6, PASK, MECR, ZXDC, TENT4A, PSMA2, SYT16, ODAD4, HEATR5A, TSC22D3, CSH2, ST6GALNAC6, MYB, RSL24D1, PRSS51, CPLX2, TMX4, ZMYND15, STIM2, MARCHF6,
WDFY4, SP2, ABHD17C, OSBPL1A, CRLF2, ORMDL2, ATF5, RPGRIP1L, NOPCHAP1, FHAD1, MRPS9, TRGV9, MRPS21, COMMD4, POMP, GATB, GALNT10, EPSTI1, SRSF2, ZNF25, DHX30, HNRNPA3, GPR39, SLC15A4, SH2D3A,
LOC112694756, RHBDD3, RDH14, NOA1, PDZD8, RNF145, COX7A2, ERI3, ACVR1, PSKH2, TRAPPC6A, PRELID1, PSENEN, CEBPG, EMC9, CGB2, BCL2A1, DPH3, CKAP2, SNF8, RPAP3, SPACA5, SIDT2, JRKL, NCOA4,
PWWP2A, MRO, ABLIM3, ZNF625-ZNF20, CPNE7, ZNF655, PCF11, ZNF76, NACC2, ZNF613, C17orf100, SH3BGR, VPS41, C1orf216, TMEM272, RAB8A, SPMIP2, PRKAG1, UBE2W, ARF6, CRACR2B, SKA2, ACAT1, TMEM170B, CLK4,
FAH, MYCN, TCEAL1, LRP6, BCOR, DDR1, ETNK1, VPS37C, PLEKHG5, L3MBTL2, CYB561, DNAJC7, ZNF280C, CLOCK, VPS50, POLE4, RAD18, TBC1D7, TSPYL4, SWI5, MYL12A, RBFA, CC2D2B, TRIB1, CERCAM,
USP34, SLC2A8, TIGAR, KCNJ5-AS1, LHFPL5, PIM1, ETV5, BLTP3B, TADA1, SNUPN, SUSD1, ST3GAL2, RAB3D, FEM1C, TOP2A, TNFRSF12A, GANC, GNG5, TMCO1, MSC, WDR44, ARL16, TMEM222, PGBD1, IGHJ6,
C9orf152, HBP1, CDK10, FBXO11, OVCA2, RPS4Y1, SLC43A3, PLAUR, OTX1, CDCA3, ZNF524, TP53, DOC2A, PSMA1, HSD11B2, PCDH15, SYT12, URGCP, MALSU1, UNC79, PROSER3, PTTG1, CDK5RAP3, AKR1C3, MPHOSPH9,
AMDHD2, CLASP2, CLDN12, RETSAT, CYP4V2, FRMD5, FBXL20, ZNF322, LRRC57, SCARB2, SPOPL, SYS1-DBNDD2, BORA, PDHX, G6PD, DCLRE1B, CNGB3, ESPNL, TRIML2, ZDHHC4, CDV3, UPP2, GTPBP6, C1orf21, PCNX2,
GPR158, C3orf86P, NMT1, DHX36, ABHD4, CAMK1D, TLK1, TAOK1, PTRH1, CIP2A, LRRC47, OAS3, PLEKHG7, NCBP3, CHTF18, MROH5, COA8, GNPDA1, TRABD2B, GSDMD, TRDMT1, GFUS, SIPA1L3, BZW1, ASAP2,
MAFF, ERC1, UGT1A5, MINK1, RPAP2, KDM8, GTF2F2, TRMT10A, AAMDC, RIMKLB, ABCA12, FAM90A1, DHX37, SMAD1, JAGN1, KBTBD2, ALPL, PGD, COQ6, PBRM1, ISCU, ZNF439, YWHAG, IMMT, SIRT3,
FGF11, PPP4R3A, KPNB1, GRHPR, TCAP, HYLS1, ZDHHC2, NLRP14, ZSCAN29, SDCBP, EIF5A, SFSWAP, ZNF843, CD274, GNS, POLD2, STUM, TMEM67, SDR39U1, PSCA, TNFSF14, GH1, MUCL1, ADGRF5, RIOX2,
EPDR1, COL9A2, VAX2, C3orf52, NKAPD1, BANP, RAB28, NCAM1, POLR3D, IGKJ5, SRPRA, ABHD12, TEX10, ADGRD1, ZNF490, HS6ST3, ATP6V0C, APOM, CADM3, KIF13B, TBC1D19, SMIM10L2B, PPP3R1, DDX10, XCR1,
FASN, IFT52, FERMT1, ZNF836, CASD1, ZNF217, HMGCS1, SAC3D1, MTHFD1, TMED5, MRTO4, LRRC41, TMEM192, STX1B, CHN1, TAX1BP1, INTS2, JMJD8, ACTA2, CDC26, KCNIP2, ZNF630, WNT16, TMEM39B, PA2G4,
CEP104, PTPN22, PTPN9, IGLV1-51, DIAPH3, TMEM108, ZNF234, FKBP1B, AKAP9, CCDC33, FBXW5, GFI1, PRPF40A, ZNF701, ULK2, PMEPA1, SNX14, EIF1B, PCDHB15, SYN2, PDE6D, COL21A1, VEZT, RMND5B, FOXP2,
HMGA1, CMTR1, LRRC31, SULF2, EIF2B2, FKBP7, RABGGTA, NRCAM, ALDH1L2, CDK20, EPB41, TMEM8B, QARS1, CBX7, PIK3CG, GNB1L, VWA3B, PEX11G, CUEDC1, TRIAP1, PKIB, EID1, TINAGL1, SH3BGRL, B3GALT6,
CACYBP, EGLN3, C2CD4A, GPR146, TRAPPC5, ATG14, IFIT2, IL17RC, NPLOC4, PPP1R15A, DNAJC6, C19orf25, TRIM54, IL7, CCDC102A, EML4, EDA, SCN8A, AFF1, ZNF805, NRROS, HM13, VOPP1, CCDC78, AGGF1,
DTWD2, TMEM200B, LRP11, MTCL2, EXOSC3, RRAS, IL24, BIRC3, FBXL8, C12orf42, MPND, SRRM5, JKAMP, CCNL2, MSLN, CEBPZOS, DNAJC5, MAP7D2, TMX3, MFAP3, E2F2, CNIH1, NRXN2, DUSP16, FHL3,
CAPN10, SLC51B, TLR6, MRI1, ZNF432, PCYOX1L, DUSP8, KIF2C, ACTN4, DGAT1, RC3H2, SACK1F, MICOS10, BIVM-ERCC5, ZNF181, EIF4E, DOCK1, PCBP4, RBAK-RBAKDN, SLC2A9, PRRT2, FTSJ3, ZNF845, MTA3, TMEM97,
PPP2R3C, BTBD2, CLPX, SCMH1, FASTKD2, PAFAH1B1, DRAM2, ZMYM4, TUBGCP3, ZNF548, EIF2B3, DNAAF4, CCR5, ANAPC16, PMVK, MRPL46, LAMTOR3, SNRNP40, CORO7, NUFIP2, RXRB, TMEM38A, ELK1, DSCC1, WRN,
XKRX, SLPI, KLHL21, CUX2, TUBB2B, FAM76A, ZNF804A, SRD5A1, GRIN2A, ZHX1-C8orf76, TJAP1, TMEM214, HTR1B, RPS2, HOXA13, LRRIQ4, PLCD3, MNMIP1, BCORL1, STRADB, RNF170, TPM3, NCOA2, CILK1, MAPK8IP1,
ZCCHC10, WDR47, TRPS1, MBD5, ABTB1, ZBTB32, MSX2, SPSB3, GRK2, SLC26A5, BCAM, ZNF45, MRPS35, MAP3K13, KIF11, P4HA1, CHSY1, IGLV7-43, GNAI2, PIAS3, MRPL28, TFCP2L1, DPM1, HRK, IMPA2,
DEPP1, TTPAL, SBNO2, PEX5, CCDC24, RNASEK-C17orf49, CCDC39, SDK1, GAS1, GATA3, ADAMTSL5, MPC2, LRP10, SIPA1L1, NR3C2, VASP, CNNM2, ELP2, UBE2F-SCLY, ITIH4, PTP4A2, SHLD1, IGKJ1, FNDC11, SYS1,
RPS16, ANKRD11, FYB1, MRPL45, DUSP11, VWA7, BMP2K, NUP205, MFSD11, ZFAND5, ZCCHC2, INHBA, ZNF426, HYOU1, WSB1, SDHAF2, TMEM164, ERCC5, OBSCN-AS1, C21orf58, PAXIP1, VPS37A, SLC9A4, PRKAA1, DUS1L,
RAB11FIP5, ZSCAN5A, CP, DEPDC5, TMED4, ADGRL1, ZNF444, TTBK1, DPP6, ADRB1, ENPP3, MCU, HEXIM1, SMARCB1, USP12, RABL2A, RPL13A, NQO2, VPS37D, POLE, DCLK2, RNFT1, DPPA4, BAIAP3, MTOR,
EP300, NBEAL2, BMPR2, DDX39A, GON7, TVP23B, MYBPC1, BRD4, LIN37, DHX9, USP42, CMSS1, NOS3, ELMO3, ZNF286A, BAIAP2, EXT2, DHODH, MSH2, C1orf210, SUN1, TTC21A, ATL1, FOXK2, SELENOP,
STAU2, TNFSF10, GLUL, PDLIM7, NUDT21, PIGU, VGLL2, CLDN6, ADAT3, CDH24, SMIM20, KLHDC9, NRP1, NKX2-1, BBIP1, NFRKB, PLCXD1, DHX35, TEAD3, BTLA, TMEM256, OSBPL5, ABHD2, ACAD8, BEND4,
CREBL2, STRIP1, CSF1, BRWD1, AGPAT5, HGH1, SF3B4, HARBI1, WDR81, LPIN2, MELK, ANKEF1, PRR4, REXO5, OXCT1, TTLL9, PEDS1, IQCC, BANK1, ZNF511, LAMA3, TMEM254, SHTN1, RESF1, CDK5RAP2,
FDXR, SDC2, SERPINE2, SNRPD1, CCDC85C, ZNF680, RNH1, CUL4B, TRIM46, LMO1, APEH, ZNF696, HSPA4, PRRG2, TBCEL, TOX, TCOF1, SNX8, OCRL, LIG3, SUMF2, TTC38, CFAP161, SAYSD1, MED30,
CHCHD6, CXXC4, NR4A3, COL4A4, LAMC2, MAN1B1, HTATSF1, CEP63, SHB, FOXL1, TC2N, NDOR1, FBXO42, LSM14B, PRSS22, B3GLCT, ARX, USP22, GARRE1, NUP88, ZHX3, ABCF2, CBFA2T3, THAP1, CNTN4,
TAF1, SPTY2D1, THBS4, H6PD, PPP4R1, ZNF223, HSPA14, SIMC1, FAM13A, ZNF675, KLF16, WDR74, TRIM31, CATSPERH, PRKDC, MTG1, TRDJ3, INVS, POMZP3, PARP3, CCT4, GDPD3, PGM3, PLOD2, POC5,
KLRK1, ACOT7, FBXO31, SFRP2, SKA3, RNF130, RGS9BP, VPS4A, TMEM87A, NMNAT3, BID, YIPF5, TTC1, MEN1, IPO4, TEX261, ZNF14, JADE2, AIFM1, BRIP1, ZFP69B, MRPS2, LIMCH1, GRIFIN, DIPK2A,
ZNF407, ZNF530, EARS2, MYO19, CEP350, SYT14, LYPLA1, TULP4, ARMC3, TERF1, CRK, STARD3, MTHFD2L, MIGA2, LMAN1, UNG, SF3B1, CLINT1, SHROOM3, UIMC1, ANKRD10, NEGR1, SLCO2A1, MRPL44, PPP6R3,
MAP4K4, OR2AJ1, VEZF1, GUCA2A, POLD3, ZNF428, PPIH, RUSF1, CSRP1, KLHL24, GDAP2, TMEM51, MAPK10, BFSP2, EXOC5, STK32A, NAT14, TRAFD1, UBA7, CHMP5, MTRFR, HEATR1, CBX3, FAM168A, GRIK2,
RFLNA, UBAP2L, AOPEP, AATF, SF3B2, SEPTIN5, OIP5, PRND, GAREM1, ZNF605, KANSL1L, EMC8, ARCN1, AKNA, NAA60, SERTAD3, PRELID3B, RIBC1, BRPF1, SSH3, PIGV, SLC17A7, PLCB1, ZNF66, PSMG2,
MLLT1, VPS13B, TMED3, ZCCHC4, SPESP1, HADHA, PKIA, PLAGL2, KIAA0825, BICRAL, GRM8, SNX7, RANBP1, XIAP, ZNF567, MARF1, PPP1R21, RNGTT, NUDCD1, PLAU, PEDS1-UBE2V1, TPGS1, ARHGAP21, CYB5B, POMGNT1,
KANSL3, PIGS, CPPED1, PI4KB, ZNF510, SETBP1, TMEM132A, NDUFB2, MRPS30, ADGRG1, PRDX6, STAG1, NME7, ARHGAP35, HOMER3, IRAK1, AVEN, PINLYP, PKM, CCDC88A, CITED4, MYL4, ME2, GPR18, GDF5,
ATOSB, ARHGAP15, CTNS, ADAM23, THTPA, C2orf81, TIMM21, HACD3, THSD7A, PHC2, MECP2, S100A16, TET3, ROBO1, LMNB2, ZNF512, ZNF614, SUPT16H, KICS2, PPARA, OXNAD1, TRABD, IVD, ARHGEF10, ITPRID2,
KXD1, DDX46, PSMC2, ZEB1, NXNL2, ANKFY1, PFKFB2, TNNT1, MRPL11, CNOT1, PFAS, ISYNA1, ATPAF1, SH2D7, IL10RB, LRRC37B, MYCBP2, ANP32B, RBMS3, CRELD1, NME6, GPANK1, BCL7C, ODF2, PAOX,
TCTN3, MYD88, EFR3B, L3MBTL3, TMEM165, SLC10A7, TENM3, RP2, TIMM44, TAS1R1, LDHA, BLVRB, FTCDNL1, PEX13, TFB2M, ZNF33A, CLCN6, TMEM9, CSGALNACT2, PRADC1, CD22, MIGA1, PITPNB, HDGF, IKBKE,
CEBPB, RNASE6, IGDCC3, ST6GALNAC4, CRYBA1, ATP8B1, RASGRP3, AKAP5, HECTD1, PRMT9, MARCHF1, KIAA1586, NBR1, ICAM1, NSUN2, NAA15, SEC14L2, PACSIN1, PBXIP1, MXRA7, GDPGP1, ARHGAP19, CABLES2, HDAC7, CEP162,
SF3B5, ZNF347, OR52N2, ETFBKMT, ZNF586, TALDO1, ADAMTS9, ZNF669, DYNC1I2, RECQL, PFDN4, LRP3, CDK1, ZNF844, CILP2, USO1, DDX24, ASCC2, CLPB, PFDN1, MAN1C1, ZNF688, GLRX, MALL, CSDC2,
CLCN2, ANKRD53, IRAG1, SMU1, NIN, DARS1, CAVIN4, AP1G2, PDS5A, CDC42BPB, PM20D2, GPATCH2L, KHNYN, SPCS3, ULK4, ADGRG6, AKR1C4, GPSM3, COX8A, LSP1, IFT56, TBC1D22B, PFKP, DZIP1L, MT-CO1,
MRTFA, LSM14A, GUCD1, METTL25B, IFT172, GSN, CARD8, STAT2, SNX11, LRRC28, RASGRP4, PCIF1, SAMD13, SMC5, DRC8, SDAD1, PGGT1B, HUS1, TTL, GALC, BIRC6, PER1, ZSCAN10, CARMIL2, FAM107A,
KIDINS220, ECE2, PKP2, FKBP3, CACNA1B, TMEM59, TRAV9-1, HSPB9, PSMA8, AUH, SDCBP2, CCL15, LAMP2, ANKHD1, JMJD6, ATXN7L3B, COPG1, RAPGEFL1, CACFD1, PRXL2B, LRRC14B, CAV2, FAM177A1, TRIM61, ZBTB8A,
PFKM, MCOLN1, PAICS, PHAF1, TDRKH, DNAAF1, ZWILCH, ULK3, CDK7, RNF126, ATP5F1D, MSGN1, KIF18B, ATG7, ALG10, TRAV41, TTC19, LY86, PIGO, XPNPEP3, ZNF132, MED17, CAPRIN1, POLR3F, LCORL,
NFS1, UBAP2, ATP2A3, EGLN1, METTL1, VSIG10, LRRC4C, WAC, PTPN5, ID2, PHLDB1, KANTR, OTUD7A, CMC4, GPD2, SBF1, SPACA6, TAF7, ZNF497, JAKMIP2, ZNF518A, FOXQ1, PDE2A, MYRIP, FAM229B,
EIF4A3, USP30, SKI, CALML4, CDC7, NOX1, NICN1, ETHE1, ACVR2B, MDC1, CMPK2, TRUB2, SLC25A46, PTPN14, NDUFS2, TBC1D31, TNFRSF18, SAXO2, BRMS1, SPINDOC, SPMAP2L, SOX7, SHOC1, FBLN7, BCL2L13,
GNE, SPO11, ARHGDIG, LAP3, WDR11, LMNA, SEPTIN1, ECSIT, ADGRG5, TBC1D4, DMGDH, GTF2H5, WDR3, MPHOSPH10, MAPKAP1, TCP11L1, RPL18A, MBNL3, GPR171, RNFT2, ZNF608, CPSF4L, CARNMT1, GABPB1, CCDC87,
ZNF572, SHC1, RNLS, MICAL2, TRMT61B, NRG4, TLR9, CCNG2, ATPSCKMT, HSD17B6, SUCLG1, ZNF362, RABEP1, TRIM11, CEP20, NONO, EPG5, CCDC85A, MPP1, C2orf42, IFT27, PTPRS, DUS2, HAGHL, LATS2,
MRPL39, CENPF, FBXW11, RTN4, NEK11, ZFP90, ATG3, MADD, MAN2A2, TMOD3, GGCT, SLC15A2, ADAMTSL3, FBXO30, CFAP58, STAG2, EFHB, C1orf52, SLC9A7, TOR2A, PRTFDC1, ACBD5, MIA3, RBM10, MLST8,
TPM4, HIF1A, COA3, SMG8, CIROZ, NEK5, C1GALT1C1L, IL5, GLDN, SYT5, ZNF540, TBX3, SMTNL2, SPACA1, REV3L, IGBP1, TERF2, LTB4R2, TMPRSS15, PCDHGA10, ZCWPW1, PRRC2B, DAP3, PRSS35, KCTD19,
MICB, PPP1R42, TAPT1, RNF141, MCUR1, ATXN1, LIMD1, IGKC, STK26, TADA2B, SYCE1, ZNF761, PPIL1, H1-0, PRMT7, AP1G1, GPR35, NOTCH4, KIF21A, OTOR, REXO1, FAM120B, CTSZ, POLR2H, RUVBL2,
PPT1, HSD17B8, ABCC12, KIAA1191, SPA17, MAT1A, NTNG1, COX16, RAB11FIP2, ZSCAN16, CCND3, GHRL, PML, CARMIL3, WWOX, SUZ12, HINT1, CTNNB1, ERAL1, SYNE1, P2RY1, SMURF2, STX11, HEATR5B, HUNK,
ZDHHC23, CXorf38, EXD2, HMG20A, DUS3L, LYAR, YARS2, ZNF197, THEM4, PLA2G4F, MTCH1, TTK, XAGE2, UPF3B, PTPRA, PSMB4, PTPN12, PROM2, NFE2L1, MIOX, MPPED1, MEMO1, SENP2, LMTK2, PRR34,
ABHD8, NELFE, ZNF33B, CNOT9, RGS6, MAK, ZXDB, VAMP7, TLE2, VDR, ATAD3B, EME1, ORC1, PAX2, TZMP1, POLG2, KARS1, POLR2J3, BMI1, DCAF5, TCF7L1, NCAPG2, CTSV, VTI1A, ZFHX4,
ISG15, CCDC22, DNAJC1, NCEH1, NECTIN4, XKR6, ZDHHC5, ATG16L2, ADCK5, RPL35A, SARM1, DPH7, DDX21, WASHC4, RAB43, UQCRC2, SRR, KRCC1, POLI, GNAL, NR2E3, URB1, MAP3K10, CORO1C, CHD1,
CCL17, STARD5, VAPA, GTF3C5, CFL2, ASH1L, GRAMD2A, TPP2, RAB4A, SPIDR, PRCP, CTSD, UBE2R2, CFAP300, MRPL36, SFXN4, ZNF101, RTF2, CATSPERD, RFT1, STXBP4, ELOVL6, ZNF766, SESN2, C10orf143,
CFAP65, POGZ, COPB1, CBX8, CD36, OGFOD2, BTBD19, HSDL1, PPP1R3D, INSIG2, TMEM25, CHAF1B, KIF1B, LRR1, LENG1, NHS, CAMK4, TLCD4-RWDD3, ZNF559, TNFAIP1, SPAG8, IRF7, PPIA, NKX3-2, STARD3NL,
SERAC1, KYAT3, CHMP7, PNMA1, CFAP77, GLUD1, ZNF24, HSP90AA1, TMEM41B, NCAPH, NFYA, SLC35C1, ENTPD7, RPL7, NRBP1, DESI1, HOXD1, LYPLAL1, LZTFL1, RTKN, MIER1, TEX52, CNIH4, DYNC1I1, TAF8,
SLC2A5, KPNA6, PCYOX1, CDX1, LTBP3, DNAH9, MED8, ZNF501, TRIM44, CENPC, FYN, SECISBP2L, PIANP, MEX3B, EXOG, SCIMP, S100A10, CRTC2, CALCOCO1, KLRC1, FZD4, PSMD5, GBP3, KANK2, CNPY4,
DNASE1L1, FAAH2, SPHK2, KIF5A, XPO4, ALDH4A1, RASSF2, WHRN, NUDCD3, NDUFV1, KCTD13, MTX3, ARL6IP6, FOXA1, TM9SF4, KPNA2, EXOSC1, EAF1, CCSER1, ACTR3B, NMB, GPR63, LFNG, PCYT1A, ATF7-NPFF,
FRMD6, SUSD6, CENPN, RBM8A, MYL6, PLPPR2, METAP1, GNG7, CAMKK1, CDH11, ZFPL1, GBX1, SPTAN1, TOGARAM1, SPRING, NCF2, PCDHGA5, EGR4, SECISBP2, LILRB1, LCOR, MAK16, PPP6C, ZNF8, GRID2IP,
XRCC4, ASRGL1, UBR1, ACAP3, TMEM63A, SYNE3, GALNT9, RASSF8, SPTBN1, CUL1, PIGT, TPI1, GPR107, AGPAT3, NFAT5, ZBTB25, METTL5, PAXBP1, MEGF6, ADORA1, SCN3A, VAV2, TRAV13-2, RACGAP1, PCDHGA1,
AREG, GMCL1, CHD3, GPR17, FBXL16, SNU13, IFRD2, PCCA, TRAJ45, ZNF790, ZBTB34, FPGS, SMG9, UEVLD, ANKRD36B, PALB2, SCARF1, UQCC2, DCUN1D3, YIPF2, ZNF221, SLU7, SH3BP5, LMNTD2, ARL3,
TUBA4B, BUD13, NR6A1, PLAG1, FN1, MTURN, DNAAF10, BCL2L11, CCNF, ADAT1, GLDC, TMEM43, RPL27, DCTN6, PSMG1, LRRN3, EPN2, CASTOR3P, DKC1, DDX31, ADIPOR2, KLHL2, ADAP1, ZNF350, PTPN13,
TACC2, ING5, EPHX1, HPS3, CLASRP, MYO7B, CENPI, PARP16, ASXL1, THOP1, BPHL, CAB39, NR3C1, NDUFA2, GABRP, SEPSECS, LCP2, ABCC5, SLFN5, PAPOLA, MON1B, PTPN4, DNAJA4, GPER1, SEMA4D,
SPCS1, GPR155, BLOC1S6, MAPRE1, EBNA1BP2, ENPP4, MAP1A, ETF1, ENO3, BRSK2, ZNF827, MKI67, KCP, BTBD18, GTF2E2, WIPF2, DNAJB13, CXCL11, NPIPB8, SLC49A3, STYK1, P2RY8, RAP2B, GGPS1, ETV2,
RRAGA, TMEM168, CYP4F12, LECT2, MCM8, MAGOHB, CCDC110, TSLIG3C, DGAT2L6, CNTNAP3B, PRMT2IP, NIFK, CCDC186, STX16, RAB5C, S1PR2, ZBTB11, VASN, GLA, ITGB3BP, CCP110, EBI3, TCF4, NEU4, ABHD15,
ZNF136, SLC7A6, ZNF117, MED10, RIMS1, VDAC1, NDUFA11, ZRANB2, FBXO22, SP4, CIT, ZNF703, TRMT11, ANAPC15, HEY2, RCAN1, BRD7, ADAM10, TSPAN5, CCZ1, SOX18, TRPV3, C2CD2, NCF4, RPL15,
HOXB1, NDUFB7, LYPD1, CRIPTO, ACVR1B, ACSF3, TENT5A, RIN3, SCAMP3, PEAR1, INCA1, WWC2, GINS3, PSMA3, BATF2, FBXO21, ATP1A3, LMCD1, RAP1GDS1, DCAF11, PTPMT1, MARCKS, TMCO4, U2AF1L4, WDR93,
ZDHHC12, MTG2, HDAC4, KLHL17, ARPC1A, APOO, NUP54, CBY1, MAPK13, MCM9, C22orf39, ALDH18A1, BEST1, C15orf62, NRDC, APTX, RSAD2, DARS2, HMOX1, XRCC5, C11orf65, RPS9, NIPAL2, LRRK1, NAA16,
CWC25, RMI2, MC1R, SUCLG2, ZNF324B, ZMYM2, PCDH12, ERGIC1, PLD3, SLC41A1, LARS2, RCBTB1, SPRYD3, PDP2, KCNQ2, LBH, KIF26B, HSD17B14, GYS1, MPP7, RNF25, TRAV8-7, MGLL, CPLANE2, CIZ1,
SLC35F5, RPN2, MAPK12, SEPHS1, ANGEL1, MRPL24, TUBB4B, TFE3, SIRPA, HAUS5, BCAT1, TTC6, NDUFC1, DERL1, RAET1E, BECN1, ZNF383, BACH2, ARHGAP25, CHMP4B, LRRC61, SLC25A40, PREX1, NEDD4, BTC,
AKAP12, FAF1, MTHFD1L, KHDC4, CARD14, MRPL58, FKSG49, SLC20A2, DYNLT2B, PELI1, HSPA6, VPS52, TMEM129, ADNP, PET117, AP2S1, SDHD, LITAF, DDX60L, VASH1, SAP18, ISL2, DNAJC30, SCUBE2, SEC16B,
ACTR10, ARL4D, EEF1A2, CFAP96, PAF1, SLC45A4, TGFB1I1, AKR1D1, NDUFB11, TP53I13, BSN, PRDM4, ERI2, PSMC5, ATE1, FCAMR, NDUFA5, SORT1, SNRPB, SDC1, DUSP14, KLHL27, SOX9, DDX59, POU6F1,
IDH3G, NMNAT1, TFAP2C, ZCCHC3, ZDHHC13, CCNI2, HDAC3, MTRNR2L8, ARAF, PCDHGA4, MTR, CIAPIN1, NXPH4, RAET1L, DDX49, GET1, RAD54B, PRPF19, ALG9, PDK1, MAP2K5, NAGLU, QPCTL, PLEKHG2, CHLSN,
IL2RA, CENPE, SLC25A23, CACNB1, TMEM268, KCTD14, ATP5PO, ZNF202, EBPL, RHOH, RSBN1, ARRB1, NRARP, FSIP1, GM2A, DFFB, MANF, TSTD3P, PSMB9, ZNF597, PLCH2, GNGT2, HES6, UBE3A, ATF6B,
CREB3, ARHGAP22, C6orf141, PACS1, GLTP, FAM53B, IGSF11, RAB31, RNF19B, PHLDA1, FAM161B, AP3B1, RMP64, FAM91A1, SMPD3, TAF5L, HLA-DMA, PITX2, RPS24, COMMD2, SYN3, ZNF511-PRAP1, ARL11, PDK3, P2RX6,
WDR70, ZYG11B, H1-2, CHEK1, PLS3, MBIP, SRSF7, IGLL1, CHCHD3, EFHD1, SLFN13, CAMKMT, CMTM2, DYRK3, IL20RA, MPV17L2, WARS1, IFI35, NR1H2, ARIH2OS, TRBV9, PSMB10, ELMOD2, GPHRB, RPL21,
NF1, ATF4, TBC1D25, SARS2, PPCDC, ZNF496, ZNF493, RAB3IP, LSR, MEF2C, PTMS, GOLGA3, CCDC28B, TEX38, HHEX, H2AC14, ADRM1, C9orf43, SLX4IP, LRRC8A, EPHB6, RPL39, FAM20B, LONRF2, TNRC6C,
ATP6V0E2, MOCS3, RPS6KA3, MS4A1, DNAJC8, ZNF77, DSN1, IFI27L2, TLCD3A, BLOC1S5, RPL19, RABL3, PRXL2A, SASH1, SURF4, STAT3, THBS3, FAAH, RNF121, DNAJC18, TSC22D1, EXOC8, CTNNA3, DUSP1, POLR1F,
FAM120AOS, NFKB2, ARHGEF11, ACYP1, SLK, NCS1, PHLDA2, CNN3, PLCG1, ITPA, FOSL1, GLCE, RANBP6, FLYWCH1, COL20A1, SCRN3, TESC, FAM174B, CYCS, NSUN4, DIS3L, IGHV3-64, FSCN1, FAM32A, ARFGAP1,
MAPK3, TFR2, TYK2, HMGN4, STEEP1, GMPR2, FKSG54, GOT1, SIGIRR, CDH1, THG1L, EPPK1, PGAP6, PRMT5, MRPS23, BLTP1, THYN1, BLK, AGA, RAB10, PIK3R2, PTPRM, ZW10, HSF2BP, TRIM72,
UBA52, SYNJ1, WBP11, WDR6, CAVIN3, TOMM7, ZNF502, ZNF627, FCHSD2, REEP4, TEX14, ZSCAN2, ERH, SGK2, POFUT3, BTN3A2, DICER1, SEMA6A, KANK1, PAAT, CSMD3, NT5C3A, MYL12B, CRYBG1, RAB14,
WDR18, C19orf12, KNSTRN, TBL1X, ITPK1, APLP1, LY96, AMPD2, DAP, SLC39A6, TRAPPC9, FBXO2, EPS8, S1PR5, CSRP2, XRN2, IFT25, KLRG1, PAX8, PKD1L2, GPD1L, AFG2A, TRAPPC3, AK3, NUCB2,
ATXN7L3, TMPRSS11F, GRHL1, QSOX1, HMGN5, ACSL1, USP35, ACTR3, NSD3, COG2, ANKRD34A, FZD1, POU2AF1, UTP11, APOL2, LRIG1, RPL17-C18orf32, TRMT13, SLC39A10, CD46, ZNF816, SELENOK, ZNF214, TWSG1, AIP,
RFXANK, GH2, TMEM39A, IST1, RAB13, OR56A4, UBE2A, OSBPL10, ICE2, TRIM35, UACA, RNF128, MYO10, ZNF587B, GATA2, LRCH4, RND1, ASS1, COL4A5, MAMLD1, LEFTY2, AVL9, CCDC30, MKRN3, SUN3,
RPL22L1, KNOP1, ZNF860, IFITM1, LYRM2, SSC4D, PMM2, CFAP20DC, IL10RA, EML3, TUSC2, DENND11, FANCB, ABHD6, NIPAL1, MTHFD2, SKOR2, TRIM24, MAPK1, RUNX1T1, SENP8, TBC1D1, SCAMP5, RPL29, SBF2,
LHB, RGS5, CMAS, CDC42BPA, SAP130, NBPF9, TSSK3, WBP1, LAMA5, SPAG1, C4orf54, RTN4RL1, ERBB2, CDPF1, RASSF4, ZNF736, LGI4, DHX32, MIB1, NDUFAB1, UPRT, PRR15L, PRPSAP1, ARID5A, WRAP73,
SEC11A, CFAP45, SARNP, MYOM2, ZNF417, TIMM9, FSAF1, ZNF431, SLC25A28, SIX5, CALB2, WDR75, DNM3, SLC75A1, USP3, CAPN12, WASHC3, PDPR, MPP2, CYBC1, OOSP4A, DLG2, PDIA4, AP4M1, RFK,
MON2, MT-ND5, CREG1, PRPF18, FOXN2, SCAPER, IGLV1-44, RNF24, ZNF580, SCYL1, LIPT1, NSRP1, MRPS33, PYGB, SLBP, MARK2, MINDY2, OPTN, DHFR, EID3, MARCHF3, NREP, DAB1, NIT1, CLIP4,
RPS6KB2, PPP1R1C, REEP5, EXOSC2, TXNDC9, PGM1, PDLIM3, DNAJC17, DPPA2, PGAM1, SLC25A1, SELENOH, ORC3, B3GALNT2, GASK1B, ME1, IL2RB, NR2C2, EEIG2, DIO1, ZDHHC8, IRF1, TRIM52, COL6A2, SIAE,
FNDC1, INTS13, TFPT, UNC93B1, FBXO46, ABTB2, DOP1A, RNF4, WDR73, VAC14, NAPRT, SLC22A31, H2BC13, DDX51, SIAH2, CTNND2, ZSCAN12, TJP1, DCTN1, NCBP1, GALNT2, SLC16A2, ARIH1, CACNA1C, TST,
COPS7B, NARS1, BRCA2, ZNF581, PRKCQ, PSTPIP1, ATP6V0A1, P2RY11, FBXO32, TIGD3, RASIP1, GPC1, TFEC, EML6, COPS2, RAB24, VSIG10L, DOLK, PRDX3, AZI2, AMACR, NYAP1, TSFM, CDKN2AIP, SELENOS,
GNPAT, DHX58, TAS2R42, GCA, FHDC1, TIMP1, MMS22L, VAPB, ZFYVE1, LSG1, TYROBP, PFN1, ARHGAP9, SLC22A23, H2BC9, VPS11, HS3ST3A1, GMEB2, ZNF622, RRP15, STON2, ACTR3C, DUSP3, LSM7, DHRS9,
POFUT1, HRCT1, ECM1, ABCA3, METTL3, PCSK6, AMER1, RRAS2, BTAF1, SPP1, PPP1R12A, WASF1, CCT2, TICAM1, DNAJA2, DNAJC25-GNG10, TTC21B, BLOC1S3, ZBTB26, THUMPD1, PES1, FA2H, BTN2A2, ZBTB1, ACAP2
